Organism: Homo sapiens
Source: Gene Ontology annotations
Aspect: biological process
Evidence codes: IDA direct assay; IEA electronic annotation; IGI genetic interaction; IMP mutant phenotype; ISS sequence or structural similarity; NAS non-traceable author statement; TAS traceable author statement

Genes annotated directly (9):
- ACOX1 (acyl-CoA oxidase 1): involved in, IMP PMID:32169171
- DUOXA2 (dual oxidase maturation factor 2): involved in, IDA PMID:25761904
- DUOX1 (dual oxidase 1): involved in, NAS PMID:10806195; IGI with DUOXA1 PMID:19339556; IGI with DUOXA1 PMID:22814254; IDA PMID:33420071; 2 more
- CYBA (cytochrome b-245 alpha chain): involved in, ISS; IEA
- SOD2 (superoxide dismutase 2): involved in, IEA
- DUOX2 (dual oxidase 2): involved in, IGI with DUOXA2 PMID:16651268; IGI with DUOXA2 PMID:19339556; IGI with DUOXA2 PMID:22814254; IDA PMID:25761904; 2 more
- MAOB (monoamine oxidase B): involved in, NAS PMID:24252804
- SOD1 (superoxide dismutase 1): involved in, IDA PMID:15544046; ISS; IEA
- DUOXA1 (dual oxidase maturation factor 1): involved in, IDA PMID:33420071; IEA

Complexes and other annotated entities (2):
- DUOX2-DUOXA2 dual oxidase complex: involved in, IDA PMID:25761904
- DUOX1-DUOXA1 dual oxidase complex: involved in, IDA PMID:33420071

GO term: hydrogen peroxide biosynthetic process
The chemical reactions and pathways resulting in the formation of hydrogen peroxide (H2O2), a potentially harmful byproduct of aerobic cellular respiration which can cause damage to DNA.
Identifier: GO:0050665
Synonyms: H2O2 biosynthetic process; hydrogen peroxide anabolism; hydrogen peroxide biosynthesis; hydrogen peroxide formation; hydrogen peroxide generation; hydrogen peroxide synthesis
Parent terms: is a hydrogen peroxide metabolic process; is a reactive oxygen species biosynthetic process
